Organism: Homo sapiens
Source: ChEA3 tissue library, skin
Content: genes co-expressed with the factor in samples of this tissue

Co-expressed genes (300):
PAK3, HNRNPA1P40, ZNF70, OR8B5P, CTAGE7P, EIF4BP9, RP11-334E6.2, FGF18, CYCSP35, STK33P1, GDAP1L1, RP11-43P5.1, ASRGL1, CHST5, UBTFL9, MYOG, AC073055.2, ZNF578, PGBD4, CTD-2369P2.10, RNASEH2B, CTSLP2, RP11-113I24.1, RPGRIP1, ELAVL3,
DCUN1D3, CTD-2206N4.4, RP5-994D16.11, KIAA1210, ZNF491, FAM178B, AC010904.1, CCDC38, HNRNPA1P54, GPR85, RP11-93O17.2, ZNF26, RP1-292B18.1, HSP90AB7P, MTHFD2P1, AC138517.6, RP11-680E19.1, LGI1, RP5-1068B5.1, NOS1AP, PDGFA, ZNF506, ZNF268, RP4-673D20.6, PTGIR,
C16orf54, DOC2B, RP1-283E3.4, GRM3, RP11-815I22.1, CNDP1, FUT2, HIF3A, RHOXF2B, BCDIN3D, ASGR1, ZNF483, CNR2, PCDHB1, TIMM50, CDRT4, MARVELD3, MYADML, SEM1P1, FGF8, PCDH17, SYT14, SLC9A4, ZNF208, ARID3A,
PCDHB9, EFR3B, IQCN, CTD-2245F17.3, ERCC4, RP11-473P24.2, ZPLD1, ZNF716, RUNDC3A, RP11-100G15.7, CNKSR2, RPL21P120, RP11-503N18.5, ZNF527, RAD54L2, CACNA1E, MIR9-1HG, PEAK3, RP1-296G17.3, SENP2, RP11-707G14.8, CACNA1A, SFI1, DSTNP1, CCDC142,
B3GALT1, RND1, SRCIN1, ZBTB8B, SLITRK1, ZNF397, AL136097.1, TFAP4, RP11-551L14.4, NICN1, CTD-2062F14.2, SLC29A4, PPM1N, FBXO48, SPATA21, MYL6BP1, PDE11A, DNASE1, MYO9A, RPS3AP46, MS4A10, AC083899.1, SCLY, ZNF333, NOX4,
ACSF3, RBM22P2, TRIM72, CCNQP1, PROSER3, GPLD1, ZNF100, ZNF8, ALG14, OTUD7B, CYP1A2, SLC2A4, PCNX2, ARHGAP44, SSTR2, KCNMB1, SLC5A5, CDKL5, SCRG1, RHD, SNRPCP11, ZYG11A, RIPPLY3, LLNLF-187D8.1, HERC2P8,
HAGH, NOL4, CCNQP2, ABC7-42418200C9.1, BCORP1, SULT1A1, AC073065.3, THEMIS, DPP6, MED28, HERC2P5, NUGGC, CELF4, EMC3-AS1, NEK8, C2orf92, MMACHC, SRP68P2, ABCD4, TRIM56, HAUS5, ANKS4B, CSF2RA, ZNF200, METTL21A,
WNT3, GRIN2B, AMER3, PCDHGB6, TIAL1, TPI1P2, PPIL6, ZSCAN4, CH17-60O17.11, IGHVII-44-2D, RP11-972P1.8, TOX4, AGO1, PPIAL4G, PLCE1, CCDC158, PHLPP2, KLHL33, CASP8AP2, GARNL3, ZNF788P, NPFFR1, TBR1, RP11-15G8.1, HMGN1P14,
GPALPP1, FAM110D, RAD52, AIPL1, NRDE2, DNM1P46, LNP1, GPR35, LRRC37A, ZNF7, ARHGEF9, GPATCH2, CEP152, LINC03041, RP11-617J18.1, ATP1B2, CCNB3P1, SUZ12P1, ZNF969P, TRIM41, USP49, ZNF587, TSSC2, RAD51C, LMO3,
CNGB1, BLM, GATAD1, AC026248.1, PAK5, SHOX, EFCAB11, OLAH, TPH1, MS4A2, ZNF891, MACROD2, ZNF652, KCNE3, FFAR2, FGF12, PLA2G4C, UBTFL11, KAT8, GBP1P1, AF111168.1, ZNF546, SCUBE1, RP4-800G7.2, NANOGNBP2,
GPR83, SAG, ZNF844, GDPGP1, VDAC1P8, SYT12, FAM124A, LRRC74B, RSKR, ATP6V0A2, WDR31, C15orf40, RP11-438P9.1, LRP2BP, XKR4, RP11-484L7.1, ATCAY, REX1BD, STK31, RPL23AP80, ORC6, TTLL5, RP11-390F10.3, ZNF320, ZNF74,
SCO1, PRKN, RP11-10O17.1, AFMID, ZNF814, SPECC1, CRPPA, OPRK1, NOCT, CHST12, ACBD7, HINT3, ZNF66, AC109486.1, ACVR2B, DRC8, PARP15, SRSF4, GRIA4, PIGX, MYO3B, ZNF445, NIBAN3, RSRC1, SUV39H2

Transcription factor: ZNF778 (zinc finger protein 778)
